Set: GOBP_ADENYLATE_CYCLASE_ACTIVATING_ADRENERGIC_RECEPTOR_SIGNALING_PATHWAY
Species: Mus musculus
Database: MSigDB 2026.2.Mm, GO biological process
Description: adenylate cyclase-activating adrenergic receptor signaling pathway
Exact source: GO:0071880

Members (18):
- Adcy9 (adenylate cyclase 9)
- Adra1a (adrenergic receptor, alpha 1a)
- Adra1b (adrenergic receptor, alpha 1b)
- Adra1d (adrenergic receptor, alpha 1d)
- Adra2a (adrenergic receptor, alpha 2a)
- Adrb1 (adrenergic receptor, beta 1)
- Adrb2 (adrenergic receptor, beta 2)
- Adrb3 (adrenergic receptor, beta 3)
- Arrdc3 (arrestin domain containing 3)
- Atp2b4 (ATPase, Ca++ transporting, plasma membrane 4)
- Crtc3 (CREB regulated transcription coactivator 3)
- Drd5 (dopamine receptor D5)
- Gnai2 (G protein subunit alpha i2)
- Gnas (GNAS complex locus)
- Gpr101 (G protein-coupled receptor 101)
- Pde4b (phosphodiesterase 4B, cAMP specific)
- Pln (phospholamban)
- Rapgef2 (Rap guanine nucleotide exchange factor (GEF) 2)
